Reck
Mus musculus, miEAA, miRTarBase mature

microRNAs (4):
mmu-miR-149-5p, mmu-miR-21a-5p, mmu-miR-340-5p, mmu-miR-497a-5p
